Organism: Homo sapiens
Source: Enrichr library Genome Browser PWMs
Set type: genes with a predicted binding motif of a transcription factor near the promoter
Resource: http://hgdownload.cse.ucsc.edu/goldenPath/hg18/database/

Genes (151):
ABCA12, ACTB, ADGRB3, ADSS2, AFF4, AGAP2, ALOX12B, ARHGAP6, ASB4, ASCL4, ATF4, B3GALT5-AS1, BAD, BBS12, BCL11A, BDNF, BIRC8, BMPR2, BSND, CABCOCO1, CBLIF, CDC42EP4, CERS1, CHCHD7, CNTF,
CPA2, CPNE8, CRIM1, CTSS, CYP7B1, DCUN1D1, DIAPH1, DLG2, DRD3, DYSF, ELAVL2, ENPP2, ESRRG, EXOC6, FAM167A, FAM193B, FBLN5, FBXO11, FBXW7, FCHSD2, FLJ45831, FOLH1B, FOXF2, FOXP2, FST,
GDF1, GDNF, GLRX5, GNA13, GPC4, GUCY2C, HIS1, HOXA5, HOXD3, HSCB, ID3, IGF1, III, IL1RAP, INO80D, ITGA1, ITGA7, JMJD6, KBTBD12, KCNH8, KCTD6, KLF7, LCOR, LMO2, LOC115509,
LOC146542, LOC220070, LOC286480, LOC345667, LOC51255, LSAMP, MAFG, MCAM, MRPL49, MXI1, MYCL, NNMT, NRXN3, NXPH4, OLFM4, OTP, PALMD, PAX8, PBXIP1, PCF11, PDGFB, PDZD4, PELO, PHEX, PHOX2B,
PLAG1, POU4F1, PPARGC1A, PROK2, PTMA, PTPN12, PTPN7, PXK, PYGM, RBFOX1, REEP4, RGS8, RIMS1, RNF152, RORA, RUNX1T1, RUNX3, S100A9, SAMM50, SATB1, SCAF11, SCN3A, SCUBE3, SEMA7A, SETD2,
SEZ6, SFRP2, SH3KBP1, SLC25A39, SOX21, SP8, STRA6, TBX19, TGIF1, TIAL1, TLE4, TMEM150A, TMEM35A, TMTC2, TUBA1A, ULK3, UTP4, VIPR2, WNT2, YWHAQ, ZFP36L1, ZFP91, ZFPM1, ZHX3, ZNF362,
ZNF541

Gene list: RAAGNYNNCTTY UNKNOWN
